Coa-transferases (COAT)
Drosophila melanogaster, FlyBase gene groups

Identifier: FBgg0002087
Parent terms: subgroup of Sulfur-containing group transferases (TTSG)

Members (3):
- CG10877 (uncharacterized protein)
- CG7920 (uncharacterized protein)
- SCOT (Succinyl-CoA:3-ketoacid CoA transferase)
